Disease: osteonecrosis
Species: Danio rerio
Database: Alliance of Genome Resources disease annotations
Description: An ischemic bone disease that results in necrosis located in bone.
Identifier: DOID:10159
Synonyms: aseptic necrosis; aseptic necrosis of bone; avascular necrosis of bone; bone aseptic necrosis; bone avascular necrosis; bone necroses
Parent terms: is a ischemic bone disease; is a Necrosis
Child terms with annotated genes: Femur Head Necrosis (2)
Evidence codes: IEA electronic annotation

Associated genes (29):
- anxa2b (annexin A2b): implicated via orthology, IEA based on ANXA2 (Hsa)
- gstm.2 (glutathione S-transferase mu tandem duplicate 2): implicated via orthology, IEA based on GSTM1 (Hsa)
- col1a1a (collagen, type I, alpha 1a): implicated via orthology, IEA based on COL1A1 (Hsa)
- runx2b (RUNX family transcription factor 2b): implicated via orthology, IEA based on RUNX2 (Hsa)
- anxa2a (annexin A2a): implicated via orthology, IEA based on ANXA2 (Hsa)
- runx2a (RUNX family transcription factor 2a): implicated via orthology, IEA based on RUNX2 (Hsa)
- vwf (von Willebrand factor): marker via orthology, IEA based on VWF (Hsa)
- gstt1a (glutathione S-transferase theta 1a): implicated via orthology, IEA based on GSTT1 (Hsa)
- lrp5 (low density lipoprotein receptor-related protein 5): marker via orthology, IEA based on Lrp5 (Rno)
- proca (protein C (inactivator of coagulation factors Va and VIIIa), a): marker via orthology, IEA based on PROC (Hsa)
- col1a1b (collagen, type I, alpha 1b): implicated via orthology, IEA based on COL1A1 (Hsa)
- mthfr (methylenetetrahydrofolate reductase (NAD(P)H)): implicated via orthology, IEA based on MTHFR (Hsa)
- tfpia (tissue factor pathway inhibitor a): implicated via orthology, IEA based on TFPI (Hsa)
- plat (plasminogen activator, tissue): implicated via orthology, IEA based on PLAT (Hsa)
- gstt1b (glutathione S-transferase theta 1b): implicated via orthology, IEA based on GSTT1 (Hsa)
- col2a1a (collagen, type II, alpha 1a): implicated via orthology, IEA based on COL2A1 (Hsa) | marker via orthology, IEA based on Col2a1 (Rno)
- plg (plasminogen): marker via orthology, IEA based on PLG (Hsa)
- f5 (coagulation factor V): implicated via orthology, IEA based on F5 (Hsa)
- il23r (interleukin 23 receptor): implicated via orthology, IEA based on IL23R (Hsa)
- f2 (coagulation factor II, thrombin): implicated via orthology, IEA based on F2 (Hsa)
- col2a1b (collagen, type II, alpha 1b): implicated via orthology, IEA based on COL2A1 (Hsa) | marker via orthology, IEA based on Col2a1 (Rno)
- hif1ab (hypoxia inducible factor 1 subunit alpha b): marker via orthology, IEA based on Hif1a (Rno)
- serpinc1 (serpin peptidase inhibitor, clade C (antithrombin), member 1): marker via orthology, IEA based on SERPINC1 (Hsa)
- abcb4 (ATP binding cassette subfamily B member 4): implicated via orthology, IEA based on ABCB1 (Hsa)
- trpv4 (transient receptor potential cation channel, subfamily V, member 4): implicated via orthology, IEA based on TRPV4 (Hsa)
- gstm.1 (glutathione S-transferase mu, tandem duplicate 1): implicated via orthology, IEA based on GSTM1 (Hsa)
- mia (MIA SH3 domain containing): marker via orthology, IEA based on Mia (Rno)
- hif1aa (hypoxia inducible factor 1 subunit alpha a): marker via orthology, IEA based on Hif1a (Rno)
- cat (catalase): implicated via orthology, IEA based on CAT (Hsa)
